# RNA modification

Organism: Candida tropicalis MYA-3404
Source: Gene Ontology annotations
Aspect: biological process
Evidence codes: IEA electronic annotation

The covalent alteration of one or more nucleotides within an RNA molecule to produce an RNA molecule with a sequence that differs from that coded genetically.

Genes annotated directly: acts upstream of or within, IEA (8):
- CTRG_02675 (pseudouridine synthase)
- CTRG_02810 (pseudouridine synthase)
- CTRG_03289 (pseudouridine synthase)
- CTRG_03749 (pseudouridine synthase)
- CTRG_04192 (uncharacterized protein)
- CTRG_05358 (bifunctional DRAP deaminase/tRNA pseudouridine synthase)
- PUS4 (pseudouridine synthase)
- PUS7 (pseudouridine synthase)

Further genes annotated to more specific terms (17):
- CTRG_00375 (RNA-binding snoRNP assembly protein)
- CTRG_00433 (tRNA (guanine46-N7)-methyltransferase)
- CTRG_01094 (tRNA threonylcarbamoyladenosine dehydratase)
- CTRG_01147 (uncharacterized protein)
- CTRG_01418 (RNA polymerase specificity factor)
- CTRG_01720 (RNA methyltransferase)
- CTRG_04125 (ubiquitin-related modifier)
- CTRG_05604 (tRNA methyltransferase)
- CTRG_05839 (21S rRNA (uridine2791-2'-O) methyltransferase)
- CTRG_05956 (tRNA 1-methyladenosine methyltransferase subunit)
- DIM1 (putative dimethyladenosine transferase)
- GAR1 (H/ACA snoRNP pseudouridylase subunit)
- MTO1 (tRNA modification protein)
- NCS2 (Ncs2p)
- SPB1 (27S pre-rRNA (guanosine2922-2'-O)-methyltransferase)
- THG1 (tRNA guanylyltransferase)
- TRM12 (Trm12p)

Identifier: GO:0009451
Parent terms: is a RNA metabolic process; is a macromolecule modification
Child terms with annotated genes: rRNA modification (2); RNA methylation (5); pseudouridine synthesis (10); tRNA modification (9); snRNA modification (2)
